Organism: Homo sapiens
Source: Harmonizome dataset DisGeNET Gene-Disease Associations
Set type: disease
Association: gene-disease associations curated from genetic association studies
Measurement: genetic association by data aggregation from genome-wide association and other genetic association studies

Genes (26):
- MRAS (muscle RAS oncogene homolog)
- PRDM16 (PR/SET domain 16)
- KAT6B (lysine acetyltransferase 6B)
- PTPN11 (protein tyrosine phosphatase non-receptor type 11)
- NRAS (NRAS proto-oncogene, GTPase)
- SKI (SKI proto-oncogene)
- RRAS (RAS related)
- GLB1 (galactosidase beta 1)
- POMP (proteasome maturation protein)
- LZTR1 (leucine zipper like post translational regulator 1)
- HMGA2 (high mobility group AT-hook 2)
- RIT1 (Ras like without CAAX 1)
- RAF1 (Raf-1 proto-oncogene, serine/threonine kinase)
- A2ML1 (alpha-2-macroglobulin like 1)
- LEMD3 (LEM domain containing 3)
- RASA2 (RAS p21 protein activator 2)
- BRAF (B-Raf proto-oncogene, serine/threonine kinase)
- GABRD (gamma-aminobutyric acid type A receptor subunit delta)
- KCNAB2 (potassium voltage-gated channel subfamily A regulatory beta subunit 2)
- SOS2 (SOS Ras/Rho guanine nucleotide exchange factor 2)
- WT1 (WT1 transcription factor)
- KRAS (KRas proto-oncogene, GTPase)
- SOS1 (SOS Ras/Rac guanine nucleotide exchange factor 1)
- MYC (MYC proto-oncogene, bHLH transcription factor)
- HBB (hemoglobin subunit beta)
- RERE (arginine-glutamic acid dipeptide repeats)

Gene list: Abnormality Of The Spleen
An abnormality of the spleen. (Human Phenotype Ontology, HP_0001743)
Link: https://www.disgenet.org/browser/0/1/0/C4025749
